# spermatogenic failure 29

Organism: Homo sapiens
Source: GenCC gene-disease validity submissions

Genes (1):
- SPINK2 (serine peptidase inhibitor Kazal type 2): strong (autosomal recessive, Labcorp Genetics (formerly Invitae)) PMID:2855494 PMID:21705336

Identifier: MONDO:0054733
